# positive regulation of kinase activity (GO:0033674)

Organism: Drosophila melanogaster
Source: FlyEnrichr library GO Biological Process 2018
Set type: genes annotated to a Gene Ontology biological process

Genes (28):
- Abi (Abelson interacting protein)
- Alk (Anaplastic lymphoma kinase)
- btl (breathless)
- Cad96Ca (Cadherin 96Ca)
- Cdc42 (Cell division cycle 42)
- CG10702 (uncharacterized protein)
- CG3277 (uncharacterized protein)
- CG5608 (uncharacterized protein)
- chif (chiffon)
- Dap160 (Dynamin associated protein 160)
- Ddr (Discoidin domain receptor)
- dnt (doughnut on 2)
- drl (derailed)
- Drl-2 (Derailed 2)
- Egfr (Epidermal growth factor receptor)
- Eph (Eph receptor tyrosine kinase)
- fry (furry)
- gnu (giant nuclei)
- htl (heartless)
- InR (Insulin-like receptor)
- Nrk (Neurospecific receptor kinase)
- Pvr (PDGF- and VEGF-receptor related)
- Ret (Ret oncogene)
- Ror (Ror)
- sev (sevenless)
- Src64B (Src oncogene at 64B)
- Tie (Tie-like receptor tyrosine kinase)
- tor (torso)
